Gene set: Gowers sign
Species: Homo sapiens
Database: Enrichr library DisGeNET
Set type: genes associated with a disease
Resource: https://www.disgenet.org

Genes (36):
- ACTA1 (actin alpha 1, skeletal muscle)
- ALG2 (ALG2 alpha-1,3/1,6-mannosyltransferase)
- ASAH1 (N-acylsphingosine amidohydrolase 1)
- BICD2 (BICD cargo adaptor 2)
- BIN1 (bridging integrator 1)
- CAV3 (caveolin 3)
- CFL2 (cofilin 2)
- CHKB (choline kinase beta)
- CHRNA1 (cholinergic receptor nicotinic alpha 1 subunit)
- CHRNE (cholinergic receptor nicotinic epsilon subunit)
- DAG1 (dystroglycan 1)
- DMD (dystrophin)
- DNA2 (DNA replication helicase/nuclease 2)
- DNAJB6 (DnaJ heat shock protein family (Hsp40) member B6)
- DOK7 (docking protein 7)
- FKTN (fukutin)
- GFPT1 (glutamine--fructose-6-phosphate transaminase 1)
- INPP5K (inositol polyphosphate-5-phosphatase K)
- MUSK (muscle associated receptor tyrosine kinase)
- MYPN (myopalladin)
- ORAI1 (ORAI calcium release-activated calcium modulator 1)
- PLEC (plectin)
- PNPLA2 (patatin like domain 2, triacylglycerol lipase)
- PNPLA8 (patatin like domain 8, phospholipase A2)
- POMGNT1 (protein O-linked mannose N-acetylglucosaminyltransferase 1 (beta 1,2-))
- POMK (protein O-mannose kinase)
- PYROXD1 (pyridine nucleotide-disulphide oxidoreductase domain 1)
- RAPSN (receptor associated protein of the synapse)
- SGCD (sarcoglycan delta)
- SGCG (sarcoglycan gamma)
- TK2 (thymidine kinase 2)
- TPM2 (tropomyosin 2)
- TRAPPC11 (trafficking protein particle complex subunit 11)
- TRIM32 (tripartite motif containing 32)
- TRPV4 (transient receptor potential cation channel subfamily V member 4)
- VMA21 (vacuolar ATPase assembly factor VMA21)
